Organism: Homo sapiens
Source: Enrichr library BioPlex 2017
Set type: proteins that physically interact with the named protein or belong to its complex
Resource: http://bioplex.hms.harvard.edu/

Genes (11):
HDAC1, ING2, LACC1, MXD1, MXD3, PHF23, RBBP7, SIN3A, SIN3B, SINHCAF, ZNF704

Gene set: SUDS3
